Set: femoral neck fractures; fractures, stress
Species: Homo sapiens
Database: Harmonizome dataset GAD Gene-Disease Associations
Description: disease cluster belonging to disease group unknown (Genetic Association Database)
Set type: disease
Association: gene-disease associations curated from genetic association studies
Measurement: genetic association by data aggregation from genome-wide association and other genetic association studies

Genes (8):
VDR, ESR1, TNFRSF11B, COL1A1, COL1A2, IL6, CALCR, LRP5
